Organism: Mus musculus
Source: Gene Ontology annotations
Aspect: biological process
Evidence codes: IBA biological aspect of ancestor; IDA direct assay; IEA electronic annotation; IMP mutant phenotype; ISO sequence orthology

Genes annotated directly (10):
- Cd46 (CD46 antigen, complement regulatory protein): involved in, IBA; ISO
- Cd70 (CD70 antigen): involved in, IEA; ISO
- Cd8a (CD8 subunit alpha): acts upstream of or within, IMP PMID:1673361 | involved in, IBA
- Ephb6 (Eph receptor B6): acts upstream of or within, IMP PMID:15599401
- Foxp3 (forkhead box P3): acts upstream of or within, IMP PMID:11714795
- Jag1 (jagged 1): involved in, IEA; ISO
- Lyst (lysosomal trafficking regulator): acts upstream of or within, IMP PMID:6977094
- Myo1g (myosin IG): involved in, IMP PMID:25083865
- Nfkbiz (nuclear factor of kappa light polypeptide gene enhancer in B cells inhibitor, zeta): involved in, IMP PMID:31182790
- Slfn2 (schlafen 2): involved in, IDA PMID:33986151

Genes annotated directly: involved in, IBA (4):
C4bp Cr1l Zp3r Cr2

Shown not to apply (1):
- Cdh17 (cadherin 17): involved in, IMP PMID:15688343

Further genes annotated to more specific terms (24):
- Rftn1 (raftlin lipid raft linker 1)
- Serpinb9 (serine (or cysteine) peptidase inhibitor, clade B, member 9)
- Ctsc (cathepsin C)
- Serpinb9b (serine (or cysteine) peptidase inhibitor, clade B, member 9b)
- Stxbp2 (syntaxin binding protein 2)
- Rab27a (RAB27A, member RAS oncogene family)
- Icam1 (intercellular adhesion molecule 1)
- Ebag9 (estrogen receptor-binding fragment-associated gene 9)
- Gzmb (granzyme B)
- Stx11 (syntaxin 11)
- Aire (autoimmune regulator)
- Trex1 (three prime repair exonuclease 1)
- Emp2 (epithelial membrane protein 2)
- Snap23 (synaptosomal-associated protein 23)
- Gzmm (granzyme M (lymphocyte met-ase 1))
- Raet1e (retinoic acid early transcript 1E)
- Ctsh (cathepsin H)
- Hprt1 (hypoxanthine phosphoribosyltransferase 1)
- Kdm5d (lysine demethylase 5D)
- Vamp8 (vesicle-associated membrane protein 8)
- Prf1 (perforin 1 (pore forming protein))
- Treml4 (triggering receptor expressed on myeloid cells-like 4)
- Gfus (GDP-L-fucose synthase)
- Gata3 (GATA binding protein 3)

GO term: T cell mediated immunity
Any process involved in the carrying out of an immune response by a T cell.
Identifier: GO:0002456
Synonyms: T lymphocyte mediated immunity; T-cell mediated immunity; T-lymphocyte mediated immunity
Parent terms: is a lymphocyte mediated immunity; is a adaptive immune response based on somatic recombination of immune receptors built from immunoglobulin superfamily domains
Child terms with annotated genes: type IV hypersensitivity (2); T cell mediated cytotoxicity (17); T cell antigen processing and presentation (5); peripheral T cell tolerance induction (1)
